LINC02292
Homo sapiens, Enrichr library lncHUB lncRNA Co-Expression

Set type: genes whose expression correlates most with the named gene across public RNA-seq samples
Resource: https://amp.pharm.mssm.edu/lnchub/

Genes (100):
SERPINA4, F12, ANG, ZNF511-PRAP1, TM4SF5, ITIH1, RTP3, A1BG, TFR2, SLC38A3, MLXIPL, MCEE, APOC4-APOC2, CCDC125, SLC27A5, FUOM, RBP4, HAO1, DLEC1, GAMT, HPX, BTD, PLIN5, GOLT1A, ASGR1,
APOC1, AMBP, PIPOX, DCXR, APOC3, ITIH4, DDTL, CCL15, ITIH3, HSPB9, VTN, C4BPB, SERPINC1, UPB1, LEAP2, DDT, HPN, OXER1, SMLR1, APOC4, ACBD4, ACAA1, MASP2, SERPINA11, RNASE4,
ECI2, REEP6, SERPIND1, PCYT2, PXMP2, GNMT, SARDH, MPST, PCK2, NR1I3, F2, APOC2, HSD17B6, PROC, SERPINA10, DAO, OCEL1, COQ6, HJV, APOA1, ABCG8, AGXT, ABCG5, IL27, HGD,
KNG1, PLA2G12B, SLC25A10, TEX56P, MPC2, AFMID, APOH, TST, C8G, PON1, GLYCTK, ZNF563, HAAO, KLKB1, F7, BDH1, PRAP1, GJB1, CCL16, MTHFS, ST20-MTHFS, CFHR2, SLC43A1, PFKFB1, F11
